Organism: Rattus norvegicus
Source: Gene Ontology annotations
Aspect: biological process
Evidence codes: IEA electronic annotation; ISO sequence orthology

Genes annotated directly (2):
- Ccnt2 (cyclin T2): involved in, IEA; ISO
- Mon1b (MON1 vesicular trafficking associated B): involved in, ISO

GO term: early viral transcription
The first phase of viral transcription that occurs after entry of the virus into the host cell, but prior to viral genome replication. It involves the transcription of genes for non-structural proteins, and for lytic viruses, the early gene products are involved in establishing control over the host cell.
Identifier: GO:0019085
Parent terms: is a viral transcription
